lateral motor column neuron migration
Macaca mulatta, Gene Ontology annotations

The orderly movement of a lateral motor column neuron from one site to another. A lateral motor column neuron is a motor neuron that is generated only on limb levels and send axons into the limb mesenchyme.

Identifier: GO:0097477
Parent terms: is a spinal cord motor neuron migration
Aspect: biological process
Evidence codes: IEA electronic annotation

Genes annotated directly (2):
- LHX1 (LIM homeobox 1): involved in, IEA
- RELN (reelin): involved in, IEA
